Gene list: PMC3305585-1477-5956-10-11-S3.XLS-Up-Down Regulated-UP-REGULATED
Species: Homo sapiens
Database: Enrichr library Rummagene signatures
Study: PMC3305585
Set type: gene sets mined from supplementary tables of open-access papers
Resource: https://rummagene.com/

Labelled up (23):
- ANXA6 (annexin A6)
- CAPN11 (calpain 11)
- CIP2A (cellular inhibitor of PP2A)
- EEF2K (eukaryotic elongation factor 2 kinase)
- EEIG2 (EEIG family member 2)
- EIF2S2 (eukaryotic translation initiation factor 2 subunit beta)
- EVC (EvC ciliary complex subunit 1)
- GTF3C4 (general transcription factor IIIC subunit 4)
- HNRNPF (heterogeneous nuclear ribonucleoprotein F)
- HSP90B1 (heat shock protein 90 beta family member 1)
- HSP90B2P (heat shock protein 90 beta family member 2, pseudogene)
- HSPA5 (heat shock protein family A (Hsp70) member 5)
- HSPD1 (heat shock protein family D (Hsp60) member 1)
- LMNB1 (lamin B1)
- MPP2 (MAGUK p55 scaffold protein 2)
- MRPS35 (mitochondrial ribosomal protein S35)
- P4HB (prolyl 4-hydroxylase subunit beta)
- PPFIBP1 (PPFIB scaffold protein 1)
- PPP1CC (protein phosphatase 1 catalytic subunit gamma)
- PRDX6 (peroxiredoxin 6)
- TRAP1 (TNF receptor associated protein 1)
- TUBA1B (tubulin alpha 1b)
- TUBB2A (tubulin beta 2A class IIa)
